IRF3 (interferon regulatory factor 3)
Homo sapiens, ChEA3, Enrichr query co-occurrence library

Content: the 300 genes that most often appear with the factor in gene lists submitted for enrichment analysis

Co-occurring genes (298):
NCOA3, BHLHE40, PKN1, EGR1, HOOK2, STAT3, JUN, MRPS12, IRF7, STAT1, PRNP, TRIM28, MRPS7, HMGA1, CEBPB, FOS, TRAF3, PXDN, BAX, NFKB2, NR5A1, JUNB, PRKCSH, IRF1, LRIG1,
STAT2, DNPEP, DDOST, DDR2, NFKB1, HSPB1, POLR1G, CDKN1A, TP53, RELA, ITM2C, EPRS1, PFN1, AURKB, MYC, JUND, SREBF1, LMNA, STAT6, AKT1, SNRNP70, PML, PDPK1, ETS1, ADRM1,
RBCK1, BSG, VEGFA, VIM, NAPSA, GAPDH, HSPA8, MLF2, CSTB, ABCB1, FKBP8, SQSTM1, FANCA, GNPDA1, TCF7L1, EEF1D, MRPL41, ALDOA, TGFB1, NFKBIA, PKM, ACTB, COPE, ISG15, DDIT3,
SMIM29, CTSD, TUBA4A, MAPK3, GPX1, ATF4, SMARCA4, ZYX, PSMA7, MAP2K2, PRMT1, CALR, HSP90AA1, LGALS1, EEF2, DDIT4, UBC, GDF15, GRN, LY6E, SMAD3, TCIRG1, CCND3, GUK1, CCND1,
NCOR2, RELB, IRF9, PDLIM7, HSP90AB1, S100A9, FLNB, RPL18, CD44, FLNA, CHEK2, CTDSP2, PLPPR3, CFL1, CST3, HOOK1, TYK2, HIF1A, CD74, ACTN4, TXNIP, KLF4, POLR1B, BCL3, PTPN6,
RABAC1, B2M, YBX1, MVP, NR1H2, CD151, EFNA2, MELTF, RPS5, SLC3A2, TINAGL1, GNB2, NOTCH1, RPS9, NOSIP, CTNNB1, ATF3, MRTFA, ENO1, CORO1B, HSPA5, ZFP36, ID1, RPL13A, CYBA,
PRKD2, RBM42, PPP1CA, RPS14, PNKP, CD81, CSK, MYD88, CAPG, FASN, RPS6KA1, FASTK, PUF60, AP2M1, STAT5A, AP2S1, APRT, ATP5F1D, P4HB, RARA, ARHGEF1, MT2A, PSMB9, FN1, EIF5A,
APOE, RUVBL2, PLEC, PRKCD, FCGRT, EIF3G, CTSB, CREB1, ANXA2, GPX4, ARHGDIA, LDHA, MAZ, XBP1P1, RPS2, CDK5RAP3, ACTN1, MTCH1, IRAK1, FAM193B, GSTP1, ARPC1B, RPL28, DPYSL2, HGS,
EP300, CDC37, PFKL, PCYT2, RHOT2, RXRA, COLEC11, SHC1, HNRNPA2B1, PSMB10, TUBB2A, RPS3, CEBPD, CORO1A, ICAM1, IRF5, ADAR, RPS15, ACADVL, BAG6, EWSR1, TCF7L2, STUB1, ARFGAP3, POLD1,
TAGLN2, SLC1A5, RPS16, EIF4EBP1, TIMP1, SGK1, TNK2, PPARD, RHOC, HDAC1, MYO9B, MKNK2, TLE5, MYH9, MAPK1, PIGU, ECH1, BCL2L12, GIPC1, BRCA1, ZFP36L1, AP1G2, RUNX1, CXCL10, NPM1,
VPS28, ETS2, PSMB8, HDAC7, FOXM1, TRMT1, RAD23A, LSM4, HMOX1, PIN1, SIPA1, PGLS, PPDPF, SMARCB1, HSP90B1, EIF4G1, GATD3, NR3C1, SRMS, CD9, RRAS, CELSR1, CIRBP, CPNE1, CAPNS1,
TNFRSF1A, PPP4C, SIGIRR, DNAJB1, TUBB4B, FOSL2, NUCB1, CIB1, NR2F6, CNN2, DUSP6, GRINA, BCL6, MCL1, ID3, TPI1, PYCARD, RPLP2, IRF8, VARS1, CXXC1, BANF1, FTH1
